Organism: Mus musculus
Source: Enrichr library MGI Mammalian Phenotype Level 4 2024
Set type: genes associated with a phenotype
Resource: http://www.informatics.jax.org/

Genes (48):
Cenpa Hormad1 Topors Bub3 Rb1 Sirt2 Rae1 Tpx2 Trp53bp1 Top3b Ercc1 Trp53 Cep135 Fen1 Recql Dot1l Stag1 Sgo1 Bub1b Lmna Atad5 Dido1 Spast Ddx11 Katnb1
Ccp110 Oga Pelo Pds5b Mad2l1 Klf14 Aurka Nek7 TP63 Sirt1 Col1a1 Bub1 Cdc20 Fus Cep57 Mbd1 Apc Ranbp2 Mad1l1 Tert Gadd45a Plk1 Cdc25a

Set: Aneuploidy MP:0004024
